microRNA set: embryo implantation (GO:0007566)
Species: Homo sapiens
Database: miEAA, GO Annotations mature

microRNAs (1):
hsa-miR-21-5p
